# AADN04000923.1

Organism: Gallus gallus
Source: miEAA, miRBase Chromosomes precursor

microRNAs (1):
gga-mir-12286
